autosomal recessive intellectual developmental disorder 57
Drosophila melanogaster, Alliance of Genome Resources disease annotations

An autosomal recessive intellectual developmental disorder that has material basis in homozygous mutation in the MBOAT7 gene on chromosome 19q13.

Identifier: DOID:0081219
Synonyms: INTELLECTUAL DISABILITY, AUTOSOMAL RECESSIVE 57; Mental Retardation, Autosomal Recessive 57; MRT57
Parent terms: is a autosomal recessive intellectual developmental disorder
Evidence codes: IEA electronic annotation

Associated genes (1):
- frj (farjavit): implicated via orthology, IEA based on MBOAT7 (Hsa)
